# hereditary spastic paraplegia 15

Organism: Mus musculus
Source: Rat Genome Database disease ontology annotations
Evidence codes: IAGP association of genotype and phenotype; ISO sequence orthology

A hereditary spastic paraplegia that has material basis in mutation in the ZFYVE26 gene on chromosome 14q24.1.

Genes annotated directly (1):
- Zfyve26 (zinc finger, FYVE domain containing 26): IAGP from MouseDO; ISO from CTD; ISO from OMIM; 1 more

Identifier: DOID:0110768
Synonyms: autosomal recessive spastic paraplegia 15; autosomal recessive spastic paraplegia type 15; hereditary spastic paraparesis type 15; Kjellin syndrome; recessive spastic paraplegia with retinal degeneration; spastic paraplegia 15
Parent terms: is a autosomal recessive disease; is a hereditary spastic paraplegia; is a retinal degeneration
